Gene list: hsa-miR-3198
Species: Homo sapiens
Database: Harmonizome dataset TargetScan Predicted Conserved microRNA Targets
Link: http://www.targetscan.org/cgi-bin/targetscan/vert_70/targetscan.cgi?mirg=hsa-miR-3198
Set type: microRNA
Association: target gene-microRNA associations predicted using conserved miRNA seed sequences
Measurement: association by computational motif search

Genes (133):
ARHGAP42, SSR2, ST8SIA1, KDM5B, WIPF2, ZNRF3, ZNF654, ARGFX, BHMT2, IGDCC3, ADAR, XPR1, DPP4, IL12RB2, GATA4, HIF1AN, ZHX2, MAP3K20, IER5L, DCAF15, GCC1, SLC26A6, NLGN2, SRSF1, CSNK1D,
HOXA5, ZNF319, TMEM245, PGAP3, AKIRIN1, NR2F1, TXLNG, HMG20A, KCNJ16, WTAP, PPM1A, EDA, PMP22, GRIA2, ZNF607, GPR156, ZNF148, VNN1, MAGIX, ATP2A2, KAT14, IER5, SLC35F1, LMO4, MARK2,
RORA, ACOT13, CALCR, ZKSCAN8, TMEM260, EZR, ADCY5, HS2ST1, NCMAP, COL4A6, ZSCAN32, SMIM11, BRD4, ILF3, IPO5, POU6F1, ADAM10, GDAP2, PAF1, MCL1, OCLN, PDE4D, HIF3A, MXD3, SMIM43,
SLC25A34, SMG5, PIAS3, KREMEN1, IRF2, ARL5B, CYTH1, OLA1, AGAP3, TTBK1, PCBP4, ATP1B4, RNF38, BAGE4, BAGE5, TGIF2, CRTAP, TP53INP1, NYNRIN, ESRP1, MIPOL1, KIAA1549L, BAGE2, BAGE3, NOL4L,
SNX18, ZNF740, GDPD5, CSRNP3, RGS7BP, PHC2, HES7, PREPL, PDK3, ESRRA, GNG2, CC2D1B, ONECUT2, SMPD3, NMT1, MICU3, ARHGAP26, TBC1D22B, DSTYK, KIAA0930, CBL, SP3, SLC35E1, NFATC3, CTDSPL,
PEG10, ANKRD52, TSPAN33, MLLT6, IGF1R, VPS53, RUNX1T1, SH3TC2
